Set: cartilage morphogenesis (GO:0060536)
Species: Danio rerio
Database: FishEnrichr library GO Biological Process 2018
Set type: genes annotated to a Gene Ontology biological process

Genes (25):
- ids (iduronate 2-sulfatase)
- grem2b (gremlin 2, DAN family BMP antagonist b)
- mef2ca (myocyte enhancer factor 2ca)
- sec24d (SEC24 homolog D, COPII coat complex component)
- gpc4 (glypican 4)
- furina (furin, paired basic amino acid cleaving enzyme a)
- tmem165 (transmembrane protein 165)
- crispld2 (cysteine rich secretory protein LCCL domain containing 2)
- alcama (activated leukocyte cell adhesion molecule a)
- wnt9a (wingless-type MMTV integration site family, member 9A)
- rap1b (RAP1B, member of RAS oncogene family)
- edn1 (endothelin 1)
- wnt5b (wingless-type MMTV integration site family, member 5b)
- rap1aa (RAP1A, member of RAS oncogene family a)
- col11a2 (collagen, type XI, alpha 2)
- wls (Wnt ligand secretion mediator)
- chsy1 (chondroitin sulfate synthase 1)
- rerea (arginine-glutamic acid dipeptide (RE) repeats a)
- fat3a (FAT atypical cadherin 3a)
- dchs2 (dachsous cadherin-related 2)
- cyp26b1 (cytochrome P450 family 26 subfamily B member 1)
- tbx1 (T-box transcription factor 1)
- plcb3 (phospholipase C, beta 3 (phosphatidylinositol-specific))
- l1camb (L1 cell adhesion molecule, paralog b)
- sox9a (SRY-box transcription factor 9a)
